Phenotype: pachytene region organization variant
Species: Caenorhabditis elegans
Database: WormBase phenotype annotations
Description: Animals exhibit variations from control animals in the organization of the germ cell nuclei in the pachytene stage region of the gonad. In C. elegans the pachytene region begins just proximal to the germline's transition zone, where germ cells coordinately switch into the leptotene/zygotene stage from the premeiosis stage (WormAtlas).
Identifier: WBPhenotype:0001951
Parent terms: is a gonad morphology variant; is a pachytene progression during oogenesis variant

Genes whose perturbation gives this phenotype (278):
- atad-3: (RNAi) WBPaper00038381
- prp-19: (RNAi) WBPaper00038381
- ucr-1 (Cytochrome b-c1 complex subunit 1, mitochondrial;Peptidase M16 C-terminal domain-containing protein): (RNAi) WBPaper00038381
- pitp-1: (RNAi) WBPaper00038381
- prp-8 (Pre-mRNA-splicing factor 8 homolog): (RNAi) WBPaper00038381
- ctps-1: (RNAi) WBPaper00038381
- H06I04.8: (RNAi) WBPaper00038381
- eif-2beta: (RNAi) WBPaper00038381
- nhr-112: (RNAi) WBPaper00038381
- lsm-5: (RNAi) WBPaper00038381
- osgn-1: (RNAi) WBPaper00038381
- nmy-2: (RNAi) WBPaper00038381
- R151.11: (RNAi) WBPaper00038381
- eif-1: (RNAi) WBPaper00038381
- czw-1: (RNAi) WBPaper00038381
- rps-3A: (RNAi) WBPaper00038381
- cct-2: (RNAi) WBPaper00038381
- B0412.6: (RNAi) WBPaper00038381
- iff-1: (RNAi) WBPaper00038381
- pigb-1: (RNAi) WBPaper00038381
- gld-2: (RNAi) WBPaper00038381
- cct-6: (RNAi) WBPaper00038381
- eif-3.B: (RNAi) WBPaper00038381
- H06I04.9: (RNAi) WBPaper00038381
- his-65: (RNAi) WBPaper00038381
- cap-1: (RNAi) WBPaper00038381
- eef-1A.1 (Elongation factor 1-alpha): (RNAi) WBPaper00038381
- his-68: (RNAi) WBPaper00038381
- sec-5: (RNAi) WBPaper00038381
- chs-1: (RNAi) WBPaper00038381
- rpl-15: (RNAi) WBPaper00038381
- inx-9: (RNAi) WBPaper00038381
- srpa-68: (RNAi) WBPaper00038381
- F45G2.8: (RNAi) WBPaper00038381
- rpl-23: (RNAi) WBPaper00038381
- imb-3: (RNAi) WBPaper00038381
- uaf-2: (RNAi) WBPaper00038381
- C03H5.10: (RNAi) WBPaper00038381
- rps-13: (RNAi) WBPaper00038381
- rpsa-1: (RNAi) WBPaper00038381
- ect-2: (RNAi) WBPaper00038381
- mup-4: (RNAi) WBPaper00038381
- rps-2: (RNAi) WBPaper00038381
- cpsf-1: (RNAi) WBPaper00038381
- hsp-90: (RNAi) WBPaper00038381
- pbs-3: (RNAi) WBPaper00038381
- rps-3: (RNAi) WBPaper00038381
- cosa-1: (allele) WBPaper00064870
- Y24D9A.9: (RNAi) WBPaper00038381
- copd-1: (RNAi) WBPaper00038381
- rps-16: (RNAi) WBPaper00038381
- copg-1: (RNAi) WBPaper00038381
- rpb-2: (RNAi) WBPaper00038381
- copb-2: (RNAi) WBPaper00038381
- snr-2: (RNAi) WBPaper00038381
- F28C6.11: (RNAi) WBPaper00038381
- cct-7: (RNAi) WBPaper00038381
- pbs-7: (RNAi) WBPaper00038381
- lars-1: (RNAi) WBPaper00038381
- snr-6 (putative small nuclear ribonucleoprotein E): (RNAi) WBPaper00038381
- snr-4: (RNAi) WBPaper00038381
- atp-2: (RNAi) WBPaper00038381
- F35C5.3: (RNAi) WBPaper00038381
- K11H12.13: (RNAi) WBPaper00038381
- rps-14: (RNAi) WBPaper00038381
- rpl-4: (RNAi) WBPaper00038381
- rps-6: (RNAi) WBPaper00038381
- trcs-2: (RNAi) WBPaper00038381
- rps-28: (RNAi) WBPaper00038381
- rme-8: (RNAi) WBPaper00038381
- nkb-1: (RNAi) WBPaper00038381
- nspb-4: (RNAi) WBPaper00038381
- rps-9: (RNAi) WBPaper00038381
- plrg-1: (RNAi) WBPaper00038381
- rho-1: (RNAi) WBPaper00038381
- F38A1.8: (RNAi) WBPaper00038381
- Y24D9A.10: (RNAi) WBPaper00038381
- lpd-2: (RNAi) WBPaper00038381
- C16A3.11: (RNAi) WBPaper00038381
- rpc-25: (RNAi) WBPaper00038381
- rpl-7A: (RNAi) WBPaper00038381
- rpl-14: (RNAi) WBPaper00038381
- Y54H5A.2: (RNAi) WBPaper00038381
- cct-8: (RNAi) WBPaper00038381
- F26C11.3: (RNAi) WBPaper00038381
- rpl-21: (RNAi) WBPaper00038381
- gld-1: (RNAi) WBPaper00038381
- Y32G9B.1: (RNAi) WBPaper00038381
- nspb-2: (RNAi) WBPaper00038381
- mek-2: (allele) WBPaper00031318; (RNAi) WBPaper00038381
- eif-2Bdelta: (RNAi) WBPaper00038381
- erfa-1: (RNAi) WBPaper00038381
- cct-5: (RNAi) WBPaper00038381
- lin-45: (allele) WBPaper00031318; (RNAi) WBPaper00038381; (RNAi) WBPaper00031318
- F28D1.13: (RNAi) WBPaper00038381
- rrsr-1: (RNAi) WBPaper00038381
- egg-3: (RNAi) WBPaper00038381
- nspb-1 (Nematode Specific Peptide family, group B): (RNAi) WBPaper00038381
- Y48G8AL.7: (RNAi) WBPaper00038381
- rpl-11.1: (RNAi) WBPaper00038381
- rpl-6: (RNAi) WBPaper00038381
- ifg-1: (RNAi) WBPaper00038381
- tbg-1: (RNAi) WBPaper00038381
- rpl-18A: (RNAi) WBPaper00038381
- rpl-9: (RNAi) WBPaper00038381
- B0041.9: (RNAi) WBPaper00038381
- sftb-1 (Splicing factor 3B subunit 1 domain-containing protein): (RNAi) WBPaper00038381
- lpin-1: (RNAi) WBPaper00038381
- F32D8.13: (RNAi) WBPaper00038381
- rga-3: (RNAi) WBPaper00038381
- inx-14: (RNAi) WBPaper00038381
- F37C12.14: (RNAi) WBPaper00038381
- dyn-1: (RNAi) WBPaper00038381
- R151.12: (RNAi) WBPaper00038381
- tomm-40: (RNAi) WBPaper00038381
- F54E7.11: (RNAi) WBPaper00038381
- hsp-4: (RNAi) WBPaper00038381
- rpl-31: (RNAi) WBPaper00038381
- C47G2.3: (RNAi) WBPaper00038381
- rpl-26: (RNAi) WBPaper00038381
- T01C3.11: (RNAi) WBPaper00038381
- rpl-10a: (RNAi) WBPaper00038381
- rpl-7: (RNAi) WBPaper00038381
- let-70: (RNAi) WBPaper00038381
- rps-11: (RNAi) WBPaper00038381
- mrpl-47: (RNAi) WBPaper00038381
- him-4: (allele) WBPaper00038412
- cmd-1: (RNAi) WBPaper00038381
- dhc-1: (RNAi) WBPaper00038381
- T02H6.3: (RNAi) WBPaper00038381
- rpl-17: (RNAi) WBPaper00038381
- rps-27A: (RNAi) WBPaper00038381
- oma-1: (RNAi) WBPaper00038381
- K11H12.12: (RNAi) WBPaper00038381
- rpt-5: (RNAi) WBPaper00038381
- eef-1G: (RNAi) WBPaper00038381
- snr-5: (RNAi) WBPaper00038381
- nars-1: (RNAi) WBPaper00038381
- T05G5.17: (RNAi) WBPaper00038381
- kin-19: (RNAi) WBPaper00038381
- snr-7: (RNAi) WBPaper00038381
- inx-8: (RNAi) WBPaper00038381
- timm-23: (RNAi) WBPaper00038381
- F01G10.9: (RNAi) WBPaper00038381
- trcs-1: (RNAi) WBPaper00038381
- rps-15: (RNAi) WBPaper00038381
- noca-1: (RNAi) WBPaper00038381
- tost-1: (RNAi) WBPaper00038381
- cct-4: (RNAi) WBPaper00038381
- rps-23: (RNAi) WBPaper00038381
- let-607: (RNAi) WBPaper00038381
- rps-29: (RNAi) WBPaper00038381
- mrps-10: (RNAi) WBPaper00038381
- eif-2gamma: (RNAi) WBPaper00038381
- ned-8: (RNAi) WBPaper00038381
- bcas-2: (RNAi) WBPaper00038381
- R151.13: (RNAi) WBPaper00038381
- ostb-1 (Dolichyl-diphosphooligosaccharide--protein glycosyltransferase 48 kDa subunit): (RNAi) WBPaper00038381
- ani-2: (RNAi) WBPaper00038381
- sec-23: (RNAi) WBPaper00038381
- paa-1: (RNAi) WBPaper00038381
- rps-17: (RNAi) WBPaper00038381
- hcp-3: (RNAi) WBPaper00038381
- syf-3: (RNAi) WBPaper00038381
- npp-10: (RNAi) WBPaper00038381
- rbx-1: (RNAi) WBPaper00038381
- rpl-18: (RNAi) WBPaper00038381
- B0250.19 (ncRNA): (RNAi) WBPaper00038381
- rps-26: (RNAi) WBPaper00038381
- B0412.7 (ncRNA): (RNAi) WBPaper00038381
- sec-16A.1: (RNAi) WBPaper00038381
- rpl-23A.2: (RNAi) WBPaper00038381
- rps-18: (RNAi) WBPaper00038381
- col-131: (RNAi) WBPaper00038381
- rpl-5 (Large ribosomal subunit protein uL18): (RNAi) WBPaper00038381
- rps-12: (RNAi) WBPaper00038381
- rps-10: (RNAi) WBPaper00038381
- tads-1: (RNAi) WBPaper00038381
- his-47 (Histone H2A): (RNAi) WBPaper00038381
- vha-11: (RNAi) WBPaper00038381
- rps-20: (RNAi) WBPaper00038381
- Y54G2A.15: (RNAi) WBPaper00038381
- skp-1: (RNAi) WBPaper00038381
- F32D8.5: (RNAi) WBPaper00038381
- bud-13: (RNAi) WBPaper00038381
- glp-4: (RNAi) WBPaper00038381
- rpl-13: (RNAi) WBPaper00038381
- dars-1: (RNAi) WBPaper00038381
- knl-2: (RNAi) WBPaper00038381
- rpl-36: (RNAi) WBPaper00038381
- sna-3: (RNAi) WBPaper00038381
- rpb-11: (RNAi) WBPaper00038381
- arf-1: (RNAi) WBPaper00038381
- arp-11: (RNAi) WBPaper00038381
- ZC434.4: (RNAi) WBPaper00038381
- pap-1: (RNAi) WBPaper00038381
- gars-1: (RNAi) WBPaper00038381
- rpl-12: (RNAi) WBPaper00038381
- rpl-36A: (RNAi) WBPaper00038381
- ubq-2: (RNAi) WBPaper00038381
- syf-1: (RNAi) WBPaper00038381
- rps-24: (RNAi) WBPaper00038381
- rps-8: (RNAi) WBPaper00038381
- R186.3: (RNAi) WBPaper00038381
- gck-1: (RNAi) WBPaper00035301
- hsp-1: (RNAi) WBPaper00038381
- vps-4: (RNAi) WBPaper00038381
- noah-2: (RNAi) WBPaper00038381
- vtip-1: (RNAi) WBPaper00038381
- rpl-35: (RNAi) WBPaper00038381
- his-61: (RNAi) WBPaper00038381
- C14C11.4: (RNAi) WBPaper00038381
- tag-307 (ApaG domain-containing protein): (RNAi) WBPaper00038381
- spg-7: (RNAi) WBPaper00038381
- hel-1: (RNAi) WBPaper00038381
- mog-5: (RNAi) WBPaper00038381
- dlc-1: (RNAi) WBPaper00038381
- fasn-1: (RNAi) WBPaper00038381
- byn-1: (RNAi) WBPaper00038381
- pcf-11: (RNAi) WBPaper00038381
- rpl-10L: (RNAi) WBPaper00038381
- T26G10.1: (RNAi) WBPaper00038381
- pab-1: (RNAi) WBPaper00038381
- his-57: (RNAi) WBPaper00038381
- eftu-2: (RNAi) WBPaper00038381
- eef-2: (RNAi) WBPaper00038381
- rplp-0: (RNAi) WBPaper00038381
- cars-1: (RNAi) WBPaper00038381
- kars-1: (RNAi) WBPaper00038381
- pars-1: (RNAi) WBPaper00038381
- rike-1: (RNAi) WBPaper00038381
- nspb-5 (Nematode Specific Peptide family, group B): (RNAi) WBPaper00038381
- rpl-8: (RNAi) WBPaper00038381
- egl-45: (RNAi) WBPaper00038381
- smgl-1: (RNAi) WBPaper00038381
- Y57E12AL.6: (RNAi) WBPaper00038381
- tba-1: (RNAi) WBPaper00038381
- snr-1: (RNAi) WBPaper00038381
- rps-21: (RNAi) WBPaper00038381
- C37C3.2: (RNAi) WBPaper00038381
- rps-5: (RNAi) WBPaper00038381
- fars-1: (RNAi) WBPaper00038381
- D1007.20: (RNAi) WBPaper00038381
- rog-1: (RNAi) WBPaper00038381
- rpl-19: (RNAi) WBPaper00038381
- ptc-1: (RNAi) WBPaper00038381
- erfa-3: (RNAi) WBPaper00038381
- rps-19: (RNAi) WBPaper00038381
- prp-38: (RNAi) WBPaper00038381
- cbp-1: (RNAi) WBPaper00038381
- eif-3.I: (RNAi) WBPaper00038381
- nspb-3: (RNAi) WBPaper00038381
- rpl-30: (RNAi) WBPaper00038381
- rpl-3 (Large ribosomal subunit protein uL3): (RNAi) WBPaper00038381
- mpk-1: (allele) WBPaper00031318; (RNAi) WBPaper00038381; (RNAi) WBPaper00031318
- dad-1: (RNAi) WBPaper00038381
- cct-1: (RNAi) WBPaper00038381
- teg-4: (RNAi) WBPaper00038381
- csn-6: (RNAi) WBPaper00038381
- ran-1: (RNAi) WBPaper00038381
- abcf-1: (RNAi) WBPaper00038381
- T07A9.14: (RNAi) WBPaper00038381
- rpc-2: (RNAi) WBPaper00038381
- mcm-6: (RNAi) WBPaper00038381
- fib-1: (RNAi) WBPaper00038381
- rpl-39: (RNAi) WBPaper00038381
- rps-7: (RNAi) WBPaper00038381
- R186.8: (RNAi) WBPaper00038381
- dgtr-1 (Acyltransferase): (RNAi) WBPaper00038381
- mog-7: (RNAi) WBPaper00038381
- ima-3: (RNAi) WBPaper00038381
- eif-3.C: (RNAi) WBPaper00038381
- rars-1: (RNAi) WBPaper00038381
- rpl-22: (RNAi) WBPaper00038381
- hrpr-1 (RRM domain-containing protein): (RNAi) WBPaper00038381
- vha-17: (RNAi) WBPaper00038381
- T11G6.5: (RNAi) WBPaper00038381
- C05C8.7: (RNAi) WBPaper00038381
